# mitochondrial chromosome

Organism: Dictyostelium discoideum
Source: Gene Ontology annotations
Aspect: cellular component
Evidence codes: IEA electronic annotation

A chromosome found in the mitochondrion of a eukaryotic cell.

Genes annotated directly (1):
- mgm101 (mitochondrial genome maintenance protein): located in, IEA

Identifier: GO:0000262
Parent terms: is a chromosome; part of mitochondrial nucleoid
